Organism: Rattus norvegicus
Source: miRDB v6.0
Method: targets predicted by MirTarget, scored from 50 to 100; a score above 80 is most likely real

Predicted targets, score 80 to 90 (21):
- Dcc (DCC netrin 1 receptor)
- Sp5 (Sp5 transcription factor)
- Dynll1 (dynein light chain LC8-type 1)
- Il1a (interleukin 1 alpha)
- Rhoq (ras homolog family member Q)
- Chrm3 (cholinergic receptor, muscarinic 3)
- Tsc22d2 (TSC22 domain family, member 2)
- Klhl14 (kelch-like family member 14)
- Pycr2 (pyrroline-5-carboxylate reductase 2)
- Tnfaip1 (TNF alpha induced protein 1)
- Tmem164 (transmembrane protein 164)
- Egr2 (early growth response 2)
- Kat5 (lysine acetyltransferase 5)
- Bcorl1 (BCL6 co-repressor-like 1)
- Rpgrip1l (Rpgrip1-like)
- Slc12a5 (solute carrier family 12 member 5)
- Dennd6a (DENN domain containing 6A)
- Lrrc61 (leucine rich repeat containing 61)
- Terf2ip (TERF2 interacting protein)
- Neurod6 (neuronal differentiation 6)
- Polr1f (RNA polymerase I subunit F)

Predicted targets, score 90 to 100 (12):
- Abhd17b (abhydrolase domain containing 17B, depalmitoylase)
- Col13a1 (collagen type XIII alpha 1 chain)
- Cops7b (COP9 signalosome subunit 7B)
- Dlx3 (distal-less homeobox 3)
- Lingo4 (leucine rich repeat and Ig domain containing 4)
- Mark1 (microtubule affinity regulating kinase 1)
- Rbpj (recombination signal binding protein for immunoglobulin kappa J region)
- Snrpd1 (small nuclear ribonucleoprotein D1 polypeptide)
- Srsf3 (serine and arginine rich splicing factor 3)
- Synm (synemin)
- Tob1 (transducer of ErbB-2.1)
- Yipf5 (Yip1 domain family, member 5)

Transcript models since retired from RefSeq, score 80 or more (2):
NM_001109510, NM_001107268

microRNA: rno-miR-486
